# proteasome-activating activity

Organism: Schizosaccharomyces pombe
Source: Gene Ontology annotations
Aspect: molecular function
Evidence codes: IBA biological aspect of ancestor

Catalysis of the reaction: ATP + H2O = ADP + phosphate, which promotes unfolding of protein substrates, and channel opening of the core proteasome.

Genes annotated directly: enables, IBA (6):
rpt6, rpt4, rpt5, rpt1, rpt3, rpt2

Identifier: GO:0036402
Synonyms: ATPase involved in positive regulation of proteasomal protein catabolic process; proteasomal ATPase activity; proteasome-activating ATPase activity
Parent terms: is a polypeptide conformation or assembly isomerase activity; is a ATP-dependent activity
